GRK6 (G protein-coupled receptor kinase 6)
Homo sapiens, KEA3, BioGRID 2021 library

Content: binding partners from BioGRID

Interacting proteins (32):
HSP90AA1 SNCG CD83 ENDOG SHMT2 GRK5 NOLC1 KRAS SPMIP4 NR4A1 SNCB NCR3LG1 ADRB2 FSHR MANSC1 DDB1 HSP90AB1 RCVRN FBXO7 GOPC CCDC8 KCNIP3 PRSS23 MMS19 ITGA5
GPR183 TBXA2R TNFRSF1A RUBCNL MRAP2 SNCA NRAS
